serine-type endopeptidase activity
Candida dubliniensis CD36, Gene Ontology annotations

Catalysis of the hydrolysis of internal, alpha-peptide bonds in a polypeptide chain by a catalytic mechanism that involves a catalytic triad consisting of a serine nucleophile that is activated by a proton relay involving an acidic residue (e.g. aspartate or glutamate) and a basic residue (usually histidine).

Identifier: GO:0004252
Parent terms: is a endopeptidase activity; is a serine-type peptidase activity
Aspect: molecular function
Evidence codes: IEA electronic annotation

Genes annotated directly: enables, IEA (12):
- CD36_61580 (uncharacterized protein)
- CD36_85340 (uncharacterized protein)
- DAP2 (Dap2p)
- CD36_25990 (signal peptidase complex catalytic subunit)
- CD36_25750 (uncharacterized protein)
- PIM1 (ATP-dependent Lon protease)
- IMP2 (endopeptidase catalytic subunit)
- PRB1 (Prb1p)
- CD36_71760 (putative rhomboid protease)
- IMP1 (endopeptidase catalytic subunit)
- CD36_25760 (uncharacterized protein)
- RBD1 (Rbd1p)
